Organism: Caenorhabditis elegans
Source: WormEnrichr library Phenotypes WormBase 2018
Set type: genes associated with a phenotype

Genes (25):
snb-2, irx-1, grl-4, unc-8, ZC434.9, col-54, F28H1.4, aha-1, arx-5, ahr-1, clec-4, adt-3, T23B12.5, gpx-5, pqn-36, K01A2.5, F23H12.3, nas-38, col-13, rpm-1, col-77, col-12, cnt-1, F47B3.3, F20G2.1

Gene set: motor neuron morphology variant WBPhenotype:0001331
